# GO0050795 regulation of behavior

Organism: Mus musculus
Source: miEAA, miRWalk GO mature

microRNAs (7):
mmu-miR-15a-5p, mmu-miR-181a-5p, mmu-miR-7b-5p, mmu-miR-124-3p, mmu-miR-24-3p, mmu-miR-136-5p, mmu-miR-9-5p
